death
Homo sapiens, Harmonizome dataset GeneRIF Biological Term Annotations

A permanent cessation of all vital functions: the end of life; can be applied to a whole organism or to a part of an organism. (Gene Ontology, GO_0016265)

Set type: biological term
Association: gene-biological term associations from literature-supported statements describing functions of genes
Measurement: association by literature curation

Genes (1436):
ABCA1, ABCA3, ABCB1, ABCC1, ABCG1, ABCG2, ABL1, ACADVL, ACE, ACIN1, ACP5, ACTC1, ACTN4, ADAM10, ADARB1, ADCYAP1, ADD1, ADIPOQ, ADM, ADORA2A, ADRA2B, ADRB1, ADRB2, AFP, AGAP2,
AGER, AGPS, AGR2, AGT, AGTR1, AGTR2, AHR, AHSG, AHSP, AIFM1, AIFM3, AIP, AKAP1, AKT1, AKT2, AKT3, ALDH2, ALK, ALKBH7, ALKBH8, ALPP, ALS2, AMBRA1, AMD1, ANG,
ANGPT1, ANGPT2, ANK2, ANK3, ANO1, ANTXR2, ANXA1, ANXA5, AP5M1, APAF1, APBB2, APC, APEX1, APIP, APOA1, APOE, APOL1, APP, APPL1, APPL2, AQP3, AQP8, AR, ARAP1, ARF6,
ARID3B, ARRB2, ARX, ASAH2, ASS1, ATF2, ATF3, ATF4, ATG5, ATG7, ATM, ATN1, ATP13A2, ATP1A1, ATP1B1, ATP6V0C, ATP6V1F, ATR, ATXN10, ATXN3, AURKA, AUTS2, AVP, AXIN1, B3GAT1,
BACE1, BAD, BAG1, BAG4, BAG5, BAG6, BAK1, BAMBI, BAP1, BAX, BBC3, BCAR1, BCL2, BCL2A1, BCL2L1, BCL2L11, BCL2L12, BCL2L2, BCL6, BDNF, BECN1, BHMT, BID, BIK, BIRC2,
BIRC3, BIRC5, BIRC7, BMF, BMI1, BMPR1A, BNIP2, BNIP3, BNIPL, BOK, BRAF, BRCA1, BRCA2, BTBD10, BTG2, BUB1, C1QA, C1QBP, C5, C6, C7, C8B, C9, CA8, CA9,
CACNA1A, CACNA1C, CACNA2D1, CACNB2, CALB2, CALCA, CALM1, CALM2, CALR, CAMK2A, CAMP, CAPG, CAPN1, CARD11, CARD16, CARD9, CARM1, CARTPT, CASP1, CASP10, CASP12, CASP14, CASP2, CASP3, CASP4,
CASP5, CASP6, CASP7, CASP8, CASP9, CASQ2, CAV1, CAV3, CBL, CBLB, CBR1, CCDC26, CCDC88C, CCL13, CCL2, CCL3, CCL5, CCL8, CCM2, CCN1, CCN4, CCNA2, CCNB1, CCND1, CCNT1,
CCR3, CCR5, CD14, CD19, CD1D, CD24, CD274, CD38, CD40, CD40LG, CD44, CD47, CD5, CD69, CD81, CD82, CD8A, CD9, CDC25C, CDC42, CDC6, CDC7, CDH1, CDH2, CDIP1,
CDK1, CDK11B, CDK2, CDK4, CDK5, CDK5R1, CDK6, CDKN1A, CDKN1B, CDKN1C, CDKN2A, CEACAM1, CEACAM5, CEBPB, CENPE, CEP290, CERS6, CES1, CETP, CFL1, CFLAR, CFTR, CHEK1, CHEK2, CHI3L1,
CHKA, CHMP6, CHP1, CHRM3, CHRNA3, CHRNA7, CHTOP, CHUK, CIB1, CIDEA, CITED1, CKM, CKS1BP7, CKS2, CLN6, CLN8, CLU, CNBP, CNGA3, CNGB3, CNOT1, CNOT12, CNR1, COL18A1, COL3A1,
COMP, COMT, COPS2, COPS5, CP, CPB2, CPE, CPS1, CPSF3, CPT1A, CPT2, CRADD, CREB1, CREBBP, CRP, CRYAA, CRYAB, CSF1R, CSNK2A1, CST3, CTBP1, CTCF, CTLA4, CTNNB1, CTSB,
CTSD, CTSL, CTSS, CUL3, CXCL10, CXCL12, CXCL16, CXCL8, CXCR1, CXCR2, CXCR3, CXCR4, CXCR6, CYB5A, CYBB, CYP2A6, CYP2C19, CYP2C9, CYP2D6, CYP2E1, CYTIP, CYTL1, DAG1, DAP3, DAPK1,
DAPK2, DAXX, DBI, DCLK1, DCT, DCTN1, DDIT3, DDIT4L, DDX39A, DDX39B, DEDD, DEDD2, DEFA1, DEFB4A, DELE1, DELEC1, DEPDC1, DES, DFFB, DGKA, DHCR24, DIABLO, DIRAS3, DKK1, DNAJA1,
DNAJA3, DNAJC15, DNM1L, DOCK3, DOLK, DPP4, DRAM1, DSP, DUSP1, DUSP4, DUX4L1, E2F1, E2F6, E4F1, ECT2, EDA2R, EDARADD, EDN1, EDNRB, EEF1A1, EEF2, EFHC1, EFNA1, EGF, EGFR,
EGLN3, EGR1, EGR2, EHMT2, EIF2AK2, EIF2AK3, EIF4E, EIF4G1, EIF4G2, EIF5A, ELAPOR1, ELAVL1, ELAVL4, EMILIN2, EML4, ENDOG, ENG, ENO1, ENO2, ENPP1, ENTPD4, EP300, EP400, EPB41L3, EPHB2,
EPO, ERBB2, ERCC1, ERCC2, ERG, ERGIC3, ERN1, ESR1, ESR2, EXOSC3, EZH2, EZR, F2, F3, F5, F7, FADD, FAIM, FAIM2, FAM3B, FANCD2, FAS, FASLG, FASN, FASTKD2,
FAT1, FAU, FBN1, FBXO10, FCGR2A, FCMR, FEV, FGF2, FGF23, FGFR2, FGFR3, FHIT, FKBP1B, FKBP4, FLCN, FLNA, FLT1, FLT3, FNTB, FOS, FOSB, FOXC1, FOXL2, FOXM1, FOXN3,
FOXO1, FOXO3, FTL, FURIN, FXN, GAB1, GABARAPL2, GABRA1, GABRB1, GADD45A, GAPDH, GAS6, GBF1, GBX2, GCG, GCNT1, GDF15, GFAP, GFER, GGT1, GHITM, GIT1, GJA1, GJA4, GJB2,
GJB3, GLCCI1, GLO1, GLTP, GMDS, GNAS, GNB3, GNE, GNLY, GNRH1, GOLGA2, GOLGA3, GOT1, GPD1L, GPNMB, GPR37, GPR39, GPX1, GPX3, GRIA2, GRIN1, GRINA, GRN, GSK3B, GSN,
GSTA1, GSTM1, GSTP1, GSTT1, GZMA, GZMB, GZMH, GZMK, GZMM, H2AX, HAVCR2, HAX1, HBEGF, HCFC1, HCN1, HCN2, HCN3, HCN4, HCRTR1, HDAC1, HDAC2, HDAC3, HDAC4, HDAC6, HDGFL3,
HDL3, HDLC3, HEBP2, HEG1, HERPUD1, HEY2, HFE, HGF, HIF1A, HIP1R, HIPK2, HK1, HK2, HLA-B, HLA-DQB1, HLA-DRB1, HLA-G, HLTF, HMBOX1, HMCN1, HMGB1, HMOX1, HNF1A, HNF1B, HNRNPA1,
HNRNPA2B1, HNRNPK, HOTAIR, HOXA1, HPP1, HRAS, HRK, HSD11B1, HSD17B10, HSD17B4, HSF1, HSP90AA1, HSPA13, HSPA1A, HSPA4, HSPA5, HSPA8, HSPB1, HSPBP1, HSPD1, HSPE1, HSPH1, HTN3, HTR1A, HTR2A,
HTRA2, HTRA3, HTT, HYPK, IAPP, ICOS, ID1, IDH1, IDH2, IDO2, IER3, IFI16, IFNA2, IFNA8, IFNAR1, IFNG, IFNGR1, IFNGR2, IFT25, IFT57, IGF1, IGF1R, IGF2BP3, IGFBP1, IGFBP3,
IGFBP5, IGFBP6, IKBKB, IKBKG, IL10, IL12A, IL15, IL17A, IL17F, IL18, IL1A, IL1B, IL1RAP, IL1RN, IL2, IL24, IL2RA, IL32, IL33R, IL4, IL5, IL6, IL6R, IL7, ILK,
ING1, INPP4A, INPP5D, INS, IP6K2, IPMK, IRAK1, IRAK2, IRAK4, IRF1, IRF3, IRF4, IRGM, ISG15, ITGA2, ITGA3, ITGA4, ITGA5, ITGA6, ITGAV, ITGB1, ITGB2, ITGB3, ITGB3BP, ITGB4,
ITGB5, ITGB7, ITPK1, JAK2, JAK3, JUN, JUNB, JUND, JUP, KARS1, KAT2B, KCNA1, KCND3, KCNE1, KCNE2, KCNE3, KCNH2, KCNIP1, KCNIP3, KCNJ11, KCNJ2, KCNK3, KCNK9, KCNQ1, KCTD20,
KDR, KIF11, KIR2DL1, KIR3DL1, KIR3DL2, KISS1, KIT, KITLG, KLF2, KLF4, KLF6, KLHDC10, KLHL41, KLK11, KLRK1, KMT2A, KMT2B, KPNA2, KPNB1, KRAS, KRT14, KRT18, KRT19, L1CAM, L3MBTL1,
LALBA, LAPTM5, LAT, LATS1, LATS2, LBP, LCK, LCN2, LDHB, LEP, LEPR, LETM1, LGALS1, LGALS3, LGALS9, LIF, LIG3, LINC-PINT, LIPC, LMNA, LOXL2, LPA, LRP1, LRRK2, LTBP2,
LTBR, LUC7L3, MACC1, MAD2L1, MADD, MAGEA2, MAN2C1, MAOA, MAP1LC3A, MAP2, MAP2K1, MAP2K2, MAP3K1, MAP3K10, MAP3K11, MAP3K14, MAP3K15, MAP3K5, MAP3K7, MAP4K1, MAPK1, MAPK11, MAPK13, MAPK14, MAPK3,
MAPK7, MAPK8, MAPK8IP1, MAPK9, MAPKAP1, MAPT, MAT2B, MAX, MBD3, MBL2, MC1R, MCL1, MCOLN2, MCOLN3, MCU, MDC1, MDH1, MDM2, MDM4, MECOM, MECP2, MEN1, MET, MFGE8, MGMT,
MIB1, MIF, MIR1226, MIR125B1, MIR125B2, MIR129-1, MIR129-2, MIR132, MIR145, MIR150, MIR155, MIR17, MIR182, MIR191, MIR204, MIR208B, MIR21, MIR212, MIR214, MIR221, MIR223, MIR23B, MIR26A1, MIR27B, MIR29C,
MIR30B, MIR30C1, MIR34A, MIR375, MIR493, MIR499A, MIR574, MIR608, MKI67, MLKL, MME, MMP1, MMP13, MMP2, MMP7, MMP9, MNDA, MOAP1, MPO, MRPL36, MRPL41, MSH2, MSH6, MSRA, MST1,
MST1R, MSTO1, MSX2, MT-ND1, MT-TL1, MT1A, MT2A, MTF1, MTHFR, MTNR1A, MTOR, MTPAP, MUC1, MUC16, MUS81, MVK, MX1, MXD3, MYBPC3, MYC, MYCN, MYD88, MYH10, MYH7, MYOC,
NAA16, NACA, NAMPT, NBL1, NBN, NCAM1, NCAPH, NCSTN, NDC80, NDN, NDUFA13, NDUFB11, NDUFV1, NEK1, NET1, NEWENTRY, NFE2L2, NFKB1, NFKB2, NFKBIA, NFYA, NGB, NGF, NGFR, NHLRC1,
NIPBL, NKX2-1, NLRP1, NLRP3, NMNAT2, NOD2, NOL3, NOP53, NOS1AP, NOS3, NOTCH1, NOX1, NOX4, NPM1, NPPB, NPR2, NPTX1, NPTX2, NR1H4, NR1I2, NR3C2, NR4A1, NR4A2, NRG1, NRIP1,
NT5E, NTF3, NTN1, NTRK1, NTRK2, NUAK1, NUDT1, NUP107, NUPR1, OGT, OLA1, OLR1, OPA1, OPTN, ORAI1, OSGIN1, OTUB1, P2RX4, P2RX5, P2RX7, P2RY1, P2RY12, P2RY2, P2RY4, P2RY6,
PABPC1, PACRG, PAEP, PAF1, PAG1, PAK2, PALMD, PANX1, PAPPA, PARG, PARK7, PARL, PARP1, PARP10, PARP4, PAWR, PAX6, PBX1, PCBP2, PDCD1, PDCD10, PDCD1LG2, PDCD4, PDCD5, PDCD6,
PDCD6IP, PDGFRB, PDIA2, PDPN, PDX1, PEA15, PEAR1, PEBP1, PEG10, PEG3, PER1, PF4, PFDN2, PFDN5, PGAM5, PGR, PGRMC1, PHF10, PHLDA1, PHLPP1, PHOX2B, PIAS1, PIDD1, PIK3CA, PIK3CG,
PIM3, PIN1, PINK1, PIP5K1A, PIWIL1, PKM, PKP2, PLA2G2A, PLA2G3, PLA2G4A, PLA2G7, PLAAT3, PLAGL2, PLD1, PLG, PLIN3, PLK1, PLK2, PLK3, PLN, PMAIP1, PML, PODXL, POLB, POMC,
PON1, PON3, POU1F1, POU5F1, PPARD, PPARG, PPIA, PPIB, PPID, PPIF, PPM1B, PPP1CA, PPP1R10, PPP1R13B, PPP1R13L, PPP1R1B, PPP2R2B, PPP5C, PRDX1, PRDX2, PRDX3, PRDX4, PRDX5, PRDX6, PRELID1,
PREP, PRF1, PRG2, PRKAA1, PRKAB1, PRKACA, PRKCB, PRKCD, PRKCE, PRKCG, PRKCQ, PRKD2, PRKDC, PRKN, PRNP, PROCR, PRODH, PRPH, PRSS1, PRTN3, PSEN1, PSEN2, PSENEN, PSIP1, PSMD1,
PSMD4, PTEN, PTGDS, PTGIS, PTGS2, PTH, PTHLH, PTK2, PTMA, PTN, PTPA, PTPMT1, PTPN11, PTPN6, PTPRC, PTPRH, PTRH2, PTX3, PUS10, PVR, PXN, PYCARD, RAB11A, RAC1, RACK1,
RAD51, RAF1, RAMP2, RAN, RANBP2, RARA, RARB, RASSF1, RB1, RBM10, RBM25, RBM3, RBMX, RBP4, RBX1, RCAN1, REL, RELA, RELB, RELL1, RELL2, RELT, REN, RESP18, REST,
RET, REXO2, RFFL, RFK, RGS16, RHO, RHOA, RHOB, RIPK1, RIPK2, RIPK3, RLBP1, RNF144B, RNF2, RNF34, ROCK1, ROCK2, ROMO1, RPAP1, RPL19, RPL35A, RPS6KA1, RPS6KA5, RPS6KB1, RPS6KB2,
RPSA, RTN3, RUNX1, RUNX1T1, RYBP, RYR1, RYR2, S100A4, S100A8, S100A9, S100B, SAE1, SAMD9, SARM1, SAV1, SBDS, SCARA3, SCD, SCN10A, SCN1A, SCN3A, SCN3B, SCN4B, SCN5A, SCRIB,
SDC1, SDHA, SELE, SELENOH, SEMA4D, SEPTIN4, SERPINB1, SERPINB4, SERPINB9, SERPINE1, SERPINF1, SERTAD1, SET, SFN, SFRP4, SFTPC, SGK1, SH2D1A, SH3GLB1, SH3RF1, SHC1, SHOX, SIAH1, SIAH2, SIGLEC5,
SIGLEC8, SIGLEC9, SIGMAR1, SIRT1, SIRT2, SIRT3, SIVA1, SKP2, SLAMF6, SLC1A1, SLC1A2, SLC22A13, SLC25A23, SLC25A31, SLC25A38, SLC25A4, SLC25A5, SLC25A6, SLC2A1, SLC2A3, SLC31A1, SLC37A4, SLC5A3, SLC6A4, SLC8A1,
SLC9A1, SLC9A3, SMAD4, SMARCE1, SMN1, SMN2, SMPD1, SMPD2, SMYD3, SNAI1, SNAI2, SNCA, SNTA1, SOAT1, SOAT2, SOCS3, SOD1, SOD2, SOD3, SOX4, SP1, SPARC, SPHK1, SPHK2, SPNS1,
SPP1, SPTA1, SPTAN1, SPTLC1, SQSTM1, SRA1, SRC, SREBF1, SRF, SRPK2, SRR, SRSF1, SSH2, SSTR2, ST14, ST2, ST6GAL1, STARD10, STAT1, STAT3, STAT5A, STAT5B, STAT6, STIM2, STING1,
STK11, STK24, STK25, STK3, STK35, STK38, STK4, STMN1, STUB1, SULT1A1, SUMO1, SYVN1, TADA3, TAF15, TARDBP, TBCE, TCEA2, TCEAL7, TCF25, TCF3, TCL1A, TDP2, TELO2, TERT, TFAM,
TFAP2A, TFAP2C, TFRC, TGFB1, TGFBR2, TGM2, TGM5, TH, THADA, THAP5, THEM4, THOC1, TICAM1, TIGAR, TIMM17B, TIMM8A, TIMP1, TIMP2, TIMP3, TIRAP, TK1, TLE1, TLE4, TLR1, TLR2,
TLR3, TLR4, TLR7, TMBIM1, TMBIM4, TMBIM6, TMED10, TNC, TNF, TNFAIP3, TNFRSF10A, TNFRSF10B, TNFRSF10C, TNFRSF10D, TNFRSF11B, TNFRSF12A, TNFRSF1A, TNFRSF1B, TNFRSF25, TNFRSF4, TNFRSF6B, TNFRSF8, TNFSF10, TNFSF12, TNFSF13,
TNFSF13B, TNFSF14, TNIP2, TNK1, TNNI1, TNNI3, TNNT1, TNNT2, TNPO2, TOP1, TOP2A, TOX3, TP53, TP53I3, TP53INP1, TP63, TP73, TPH2, TPI1, TPM1, TPP1, TRADD, TRAF1, TRAF2, TRAF3IP2,
TRAF6, TRAP1, TRBV3-1, TREX1, TRIB3, TRIM13, TRIM21, TRIP10, TRPC6, TRPM1, TRPM2, TRPM7, TRPV1, TRPV2, TSC2, TSPO, TTC5, TTI1, TTN, TTR, TUBA1B, TWIST1, TXN, TXN2, TXNIP,
TXNRD1, TYMS, TYRP1, UBA2, UBB, UBE2K, UBE2N, UBE3A, UBE4B, UBQLN1, UBQLN2, UBR5, UCHL1, UCN2, UGT1A1, UHRF1, UNC5A, UNC5C, UNC5CL, UNC5D, USF1, USP2, USP22, USP9X, UTRN,
VAPB, VCAM1, VCP, VDAC1, VDAC2, VDR, VEGFA, VMP1, VOPP1, VSNL1, VTCN1, VTRNA2-1, WDR26, WFDC2, WFS1, WNT1, WNT16, WNT2, WT1, WWOX, WWP2, XBP1, XDH, XIAP, XPA,
XPC, XPO1, XRCC3, XRCC5, XRCC6, YAP1, YWHAE, YWHAQ, ZBTB17, ZC3H12A, ZNF335
